arrhythmogenic right ventricular dysplasia 8
Rattus norvegicus, Rat Genome Database disease ontology annotations

An arrhythmogenic right ventricular dysplasia that has material basis in heterozygous mutation in the gene encoding desmoplakin (DSP) on chromosome 6p24.

Identifier: DOID:0110076
Synonyms: arrhythmogenic right ventricular cardiomyopathy 8; arrhythmogenic right ventricular cardiomyopathy, type 8; ARVC8; ARVD8; familial arrhythmogenic right ventricular dysplasia 8
Parent terms: is a arrhythmogenic right ventricular cardiomyopathy; is a autosomal dominant disease
Evidence codes: ISO sequence orthology; ISS sequence or structural similarity

Genes annotated directly (2):
- Dsp (desmoplakin): ISO from CTD; ISO from OMIM; ISO from ClinVar PMID:10594734; 2 more
- Tubb3 (tubulin, beta 3 class III): ISO from ClinVar; ISO from ClinVar PMID:25741868
